Organism: Mus musculus
Source: RegNetwork

Targets (3):
- Dntt (deoxynucleotidyltransferase, terminal)
- Mtor (mechanistic target of rapamycin kinase)
- Nanog (Nanog homeobox)

Regulator: Trerf1 (transcriptional regulating factor 1)
